# JVM3

Organism: Homo sapiens
Source: Harmonizome dataset DepMap CRISPR Gene Dependency
Set type: cell line
Association: gene-cell line associations by sensitivity of cell line to gene knockdown
Measurement: relative cell proliferation

B-Cell Prolymphocytic Leukemia cell line (Cancer Dependency Map)

Genes (964):
PRRG3, SIGLEC9, ENOX2, ZNF256, SEMA5A, ZFP92, NOTCH1, ZFP42, PIK3CG, SPATS2L, SLC25A36, PIGZ, LYPD5, PIK3R5, CD3E, ST8SIA3, FAM216A, PTPN3, NUP210L, DEFA4, CYP2U1, CPTP, GGA2, ZNF649, FKRP,
GALR2, SLC2A5, VWA7, DCAF8, GDF7, OR6C75, TRIM25, FSBP, PRRG2, PNMA2, KNSTRN, HSPB1, COL25A1, CDC42EP5, ZNF773, TGIF2, DRICH1, SLC6A7, NLRP8, LRRC2, HINT3, GRIK5, MRFAP1, ZNF10, ARHGEF25,
TSLP, SH2B3, GLMP, SLC19A1, OR14I1, NOX1, SIT1, MMP17, PRLHR, PLEKHM2, EPHX3, HAS1, TRIM35, CAVIN3, PVRIG, NDRG2, ALPL, MLLT6, C19orf81, PSEN2, APOA5, IL9, GPR20, HDAC4, ZSCAN1,
DGKD, OR3A1, KCNK5, ZNF233, TCAF1, CNPY1, CDR2L, TMEM129, LYL1, HIBCH, MAGEC2, NUDT1, ING1, SSX2IP, TSPAN5, LRSAM1, SLC17A9, PPP6R2, NDN, SPATC1L, BLOC1S3, TNR, JAML, SACK1G, GRIK2,
PHLPP1, AGXT2, PCDHA9, LDLRAP1, B3GAT1, ERF, RITA1, RAB11FIP5, SOX4, TPO, FBXL8, RAP1GAP2, C1orf216, PAIP2B, CDK2AP1, XYLB, C4orf33, ELFN1, SMDT1, SPATA2L, LMOD1, GAREM2, ATP8B3, ARHGDIB, MAP7D1,
PTCHD4, PRAM1, TCIRG1, BBS9, PDE6A, JAM3, SLC12A8, GPR161, COLEC11, TMEM86B, MECP2, OR8S1, PAX4, BABAM2, UBXN4, DDX60L, PLAGL2, ADPRH, MRGPRE, CEACAM4, PPTC7, BCL11B, WNT11, OPN1LW, SEC31B,
PREPL, PRMT9, KLHL17, KRTAP10-5, GSC, MPV17, GLRX2, CA6, ZNF362, AMOTL2, STK10, LSP1, AMIGO2, ABCG4, THYN1, HIGD1B, METTL2B, LRRC10, SIAH3, S1PR1, OR51G2, PNKD, FXYD2, SOBP, PIMREG,
AMPD3, ATF6B, GCH1, NAT9, SPIDR, NR0B1, PLEKHA4, GRK3, MYOCD, EEF1A2, BZW1, CDH15, INAVA, NMUR2, NOG, MAGIX, MEX3C, TCF20, PATZ1, TFF1, GARIN5A, PCDHGB7, TAS2R38, HPS4, BRI3BP,
RNF213, MAGEB4, KIF21B, PCDHA3, ATP6V0E2, ERICH4, AKAP4, PLCD1, METTL22, SLC4A11, CD40, ARRDC2, FASTKD1, CFAP90, MYO18B, TIMM10B, PXDN, CRACR2A, STPG3, INPP5E, UBAC2, OR1J2, CHRNB2, IFT56, GCLC,
ZNF417, SLC19A3, NTNG2, KRT222, DOK2, H4C2, YBEY, KIAA0408, SIK1, ERAP2, TTC21B, DCUN1D2, CDH4, ZBTB32, AKAP8L, KRT13, SAP30, WFDC8, STRADB, TPK1, PCDHAC1, KRT81, PSMD9, C10orf105, SMIM5,
NECTIN1, GFY, PRSS22, MORN5, GLB1L2, GGACT, NDUFS6, A1BG, SPATA3, RUNX1, HTRA2, PTPN21, VPS33B, TMCC1, PXT1, IRX5, GATA3, GMIP, SLC6A17, MOG, AFF2, DKK4, TRIP11, CD244, BSG,
PLEKHA7, SHROOM3, TCF7, OXCT2, TCF3, SLC9A7, PIP5K1C, DMP1, DYRK3, KIAA1549, COLGALT2, UTRN, KIFC2, GNG5, RNASEH1, WEE2, CPT1C, EFNB3, ACAD8, FRAT1, FHIP2B, TACC2, PEBP4, ZNF226, BIRC7,
OR10G9, MBNL3, EME2, CLDN12, ME2, IQSEC1, EN2, LIN28B, ZNF317, CLK1, SSC5D, NQO2, IL18RAP, CCAR2, FAM185A, ZNF229, ABCB10, TTC16, CHLSN, SHISA4, SRXN1, PLOD1, CYP2C8, ZNF559, TMEM135,
SLC25A19, CILP, DNAAF2, CPNE1, TYROBP, PHGDH, TMX1, CNBD2, AGAP3, PPM1N, CTBP1, DNAI2, TESC, TMC6, NRAS, SCRN2, RASGRF1, FAR1, MATN4, ELF1, AP5S1, ZNF394, IQGAP2, EXTL1, ALDH1L2,
KLHL34, ITGB2, SLC22A23, CLEC4G, PNPO, F5, BCAN, PDE8A, LILRA4, RNF115, HDHD3, MNX1, PGP, GDF9, TCEA2, TM2D3, PTPRE, ABCB4, C1QTNF9B, SMAP2, ANGPT4, GPR78, KCNN3, LRRC26, MYL6,
KRT85, KCNG1, NPPC, GSTK1, CSK, DPP9, IGFBP5, CCDC182, ZNF528, LIPT2, NFATC3, TACO1, C6orf58, MAP6D1, ARHGAP39, HTRA3, TBXA2R, ZDHHC3, CDC20B, OR2A5, ZNF34, GIPC1, KHDC4, RPS6KA2, GLT8D2,
GIMAP2, TRAK1, HIF1AN, NKX3-1, IL36G, CRACD, DNASE1L1, SUSD1, ZEB1, ERP29, GNB1, A4GNT, GPT2, GLO1, ZFP91, SAG, GPR68, POTEF, IFNL3, GPR176, ZSCAN21, ZNF837, MELTF, INPP5B, BCLAF3,
OR9I1, SPEF1, CRB1, PCDHGB3, CD1A, MYOF, PLEKHH3, CASP6, ARPC5, TOR1A, RCBTB2, SLC25A12, CD52, BMP1, OR5T3, HOXD1, CD58, C5AR1, ADAM33, ATP6V0A2, WWP1, RAP2A, SPMIP7, TBXAS1, ZNF326,
FFAR4, CASP9, C1orf50, DLL1, TENT5D, ERRFI1, CHRNE, DIRAS3, TSPAN11, ZBTB37, ZNF592, HDC, TDRD7, DDX39A, CNTROB, CFAP91, TNFSF18, TRPM5, RNF11, FNDC5, TH, CHPF, COQ8A, IFT140, GDNF,
PDZD8, KIF7, ANKRA2, RNF144A, HMGN4, RPL3L, FAM149B1, SLX4, IGFL2, KISS1, NSDHL, TRPV5, SAMD10, TRIM49D1, SIRPD, DCSTAMP, SH3BP1, ZNF587B, LZTS2, FAM43B, AHSG, PLN, PLSCR2, ZBTB34, ZIC3,
FBXL4, YIPF7, MBNL1, MXRA8, GATAD1, ESAM, PCMTD2, STXBP2, CALML6, CARHSP1, TTC33, UNKL, OSTM1, USH1G, AK2, CATIP, POFUT1, LGALS4, SDR9C7, PXDC1, TTC7A, PFKL, ARHGEF1, LIPT1, AGAP1,
TRPM4, MYB, FAM187B, EPC2, PRAMEF1, PANX2, CRAMP1, FASTKD2, ZNF138, TPM3, DCC, SLC1A4, CBS, BRIP1, SLC22A14, LRRC49, ANXA13, LCE3D, OR52H1, CDK13, OTUB2, CNTNAP3B, TMED4, ANKRD2, PLA2G12A,
SLC16A1, SELENOW, KCNH6, UBE2J2, CADPS2, SMO, DPYSL5, PHIP, INS, STAM, TMEM132B, OGFOD3, CYSRT1, TOMM6, CIMAP2, TRIM54, EPHB3, PYGO2, CLPB, MTF1, GRSF1, IL17RB, CCDC120, IFI30, KLHL32,
EFCAB14, TAS2R9, RAB34, KIRREL3, ANKRD61, DHRS7B, ETV4, H4C1, EIPR1, TOGARAM2, GAL3ST4, ARVCF, PLEKHA6, TBC1D16, TP53AIP1, MED13L, MLIP, PHLDA2, ZNF784, FADS3, MARK4, ALDH1A3, MAPKAPK5, SFXN1, CSF1R,
AHRR, AVP, DNER, SLC32A1, LRRN4, MAST3, TMEM63B, DNPH1, PTGR2, CCND3, SMS, SLC75A1, CDK16, E2F4, IGF2, ZCCHC2, GPATCH3, ATXN1, BLOC1S1, CEACAM6, ARMH1, USP17L13, N4BP3, METRNL, AMPH,
RIF1, EMC2, ARC, THEM5, GPR158, COL5A1, CSNK1G2, NSMF, TCAIM, IDUA, CBFB, PPP3R2, STK11, DMAC2L, GABRD, WDR45B, NIPSNAP3A, ZMIZ1, DNAJC24, LRP1, CCDC27, HSPBP1, LCNL1, CAPN9, LENG9,
FZR1, PRDM15, EIF4E2, CARS2, CDH18, NEXMIF, SMPD2, ADAM21, FAM221A, TMEM98, EIF2AK3, MUC12, MGST3, ZCCHC24, SDF2L1, UNC79, RTN4RL1, CDK5RAP3, NAP1L4, MYBPC3, MUC5B, PIGB, MAFK, FASTKD5, PCDHA1,
AGPAT1, CPEB2, KCNAB2, EDC3, NSUN5, MRPL44, ZNF219, FBXO2, TTC8, COQ9, CLN6, CXCR1, HNRNPA0, DTNBP1, COX16, NOA1, FH, UNK, CCNB2, MYO15A, AKAP1, SH2D2A, ATP1B3, LIMK1, R3HDM4,
FUNDC2, CHRND, FBLN5, EMSY, TMEM109, KRTAP16-1, POM121, LMAN1, VSTM2B, FOCAD, DPRX, GALE, DUOXA2, RBFOX2, NIT2, LRRC15, CKMT2, ENTREP3, PHLDA3, IGSF3, FANCD2, PDE11A, QSOX1, CNEP1R1, SIRT7,
MGARP, SPRING1, MYL12A, CTAG2, LCE6A, METAP1D, ZDHHC16, STMN4, TEKT4, TMEM204, C8orf74, WDR59, ADCY9, TIGIT, SPTBN4, MS4A10, C8G, KYAT1, HERC3, INSC, KRT25, NOCT, SNX19, DNAH10, PROX2,
CSGALNACT2, NHERF4, SHD, GOT2, TWIST1, KLF11, SLC7A6, SLC6A8, GUSB, LOXL1, TSTD1, CAB39, RGS20, BLVRB, FYTTD1, ARSI, RAMP3, NECAB3, CMIP, ERCC4, ABHD11, KRTAP5-1, ARPC1A, INHBC, IFITM1,
FOXRED1, OR13C9, DISP3, UCN, FBXO28, TSPAN16, FTHL17, ASPRV1, PRDM16, NECAP1, PTPN14, ALDH2, MTM1, TEX12, PACSIN3, PRDX3, ACP2, DARS2, ARL8B, SLC8A3, SPATA31A1, GPCPD1, FBXL16, BTBD6, VPS35L,
TLDC2, C22orf15, VCAN, DET1, ARID3B, SLC15A4, KCNJ10, PI15, EFNA2, OR2T2, CLEC7A, SEPHS1, THUMPD3, CNTD1, ZNF202, KCTD20, HSPA14, FANCI, TMEM161B, CDH8, SMG8, GPR183, IL17C, INSL3, VSIR,
SAMD4A, DVL2, IFIT2, PARP3, RELCH, GPR174, PHF6, SLC39A8, IRAK2, ALMS1, DRD5, TMEM44, NGRN, DYNC2I1, GTF2IRD1, TRIM46, SLC25A29, TK1, REXO2, TRAPPC10, SLC25A38, RNF135, CFAP43, DPH7, CDCA3,
OR10A5, SNX1, APOC2, CUL4A, MTG1, IL36RN, MTHFD2, BCL7B, KRT6A, LRRC10B, CIMAP1C, ADCY6, JOSD1, DDX19A, UBA7, LDB1, CLCF1, SLC7A9, ANO6, CCDC54, KAZALD1, PIWIL2, PEF1, NPC1L1, RUNDC3B,
SYPL1, SUMO3, MTCH2, IDH3G, FASTK, SOCS5, TTC34, SLC6A16, HLA-C, CCL3L3, TPRN, TPRX1, CLK2, VPS36, CIDEB, TIMM8A, KLF8, OR5C1, ARHGDIG, TM4SF19, CFAP73, GUCA1B, OR52W1, CHST8, KIFC3,
ZBTB7B, BET1L, SULT1A1, SBNO2, CFAP126, DUS4L, NKX2-8, ELOVL1, TNC, CCDC68, LARGE1, GDPD3, ACMSD, FOXN1, CPA5, PCDHA8, ZNRF4, PRAMEF20, HSF4, MTMR4, EEF1E1, GBGT1, MBD4, MYO18A, ITPKB,
ADGRG2, IL37, LAMC3, ZNF789, OR5H6, MDFIC, CTSE, GNA13, CCDC70, TRIM8, SLAMF6, PACS2, SCX, B3GALT1, SLC30A9, NPHP4, FBXO11, PON1, PAPLN, MGAT3, LRP8, TICAM2, NDUFAF3, GSTM3, HTN1,
MRM2, FGFBP1, LUC7L2, SEMA6C, LDLR, NDRG4, FAM3D, FAM120C, CDK10, BEGAIN, RICTOR, PSMF1, SLAMF9, SLC10A5

Link: https://depmap.org/portal/cell_line/ACH-000346
